Disease: bone disease
Species: Homo sapiens
Database: Alliance of Genome Resources disease annotations
Description: A connective tissue disease that affects the structure or development of bone or causes an impairment of normal bone function.
Identifier: DOID:0080001
Synonyms: bone diseases; DISORDER OF BONE; skeletal disease; skeletal disorder
Parent terms: is a musculoskeletal system disease; is a connective tissue disease
Child terms with annotated genes: proximal symphalangism (2); bone benign neoplasm (26); spinal disease (442); neurodevelopmental disorder with hypotonia, language delay, and skeletal defects with or without seizures (1); bone remodeling disease (180); bone development disease (567); ischemic bone disease (26); bone structure disease (83); bone resorption disease (107); Catel Manzke syndrome (1); geroderma osteodysplasticum (1); paracoccidioidomycosis (9); primary hypertrophic osteoarthropathy (2); cystic echinococcosis (5); bone inflammation disease (569); arthropathy (563); Bone Malalignment (2); Metabolic Bone Diseases (115); Joint Dislocations (5); Bone Neoplasms (316); Infectious Bone Diseases (35); Endocrine Bone Diseases (54); Bone Cysts (5); visceral leishmaniasis (15); orbital disease (70)
Further genes annotated only to more specific terms: 1428
Evidence codes: IAGP association of genotype and phenotype; IDA direct assay; IEA electronic annotation; IEP expression pattern; IMP mutant phenotype

Associated genes (21):
- ALOX12 (arachidonate 12-lipoxygenase, 12S type): implicated, IDA PMID:14669797
- ALPG (alkaline phosphatase, germ cell): implicated via orthology, IEA based on PHO8 (Sce)
- ALPI (alkaline phosphatase, intestinal): implicated via orthology, IEA based on PHO8 (Sce)
- ALPL (alkaline phosphatase, biomineralization associated): implicated via orthology, IEA based on PHO8 (Sce)
- ALPP (alkaline phosphatase, placental): implicated via orthology, IEA based on PHO8 (Sce)
- ASPN (asporin): implicated, IAGP PMID:21329514
- BRIP1 (BRCA1 interacting DNA helicase 1): implicated, IMP PMID:22875853
- CCN2 (cellular communication network factor 2): marker via orthology, IEA based on Ccn2 (Rno)
- ENPP1 (ectonucleotide pyrophosphatase/phosphodiesterase 1): marker, IEP PMID:23861746
- EPHX1 (epoxide hydrolase 1): implicated, IAGP PMID:19657367
- FGF2 (fibroblast growth factor 2): implicated, IDA PMID:17066631
- FGFR1 (fibroblast growth factor receptor 1): implicated via orthology, IEA based on egl-15 (Cel)
- FGFR2 (fibroblast growth factor receptor 2): implicated via orthology, IEA based on egl-15 (Cel)
- FGFR3 (fibroblast growth factor receptor 3): implicated via orthology, IEA based on egl-15 (Cel)
- FGFR4 (fibroblast growth factor receptor 4): implicated via orthology, IEA based on egl-15 (Cel)
- GHRHR (growth hormone releasing hormone receptor): implicated, IAGP PMID:24057284
- MIR34A (microRNA 34a): marker, IEP PMID:27893432
- MMP13 (matrix metallopeptidase 13): marker, IEP PMID:18709334
- NPR3 (natriuretic peptide receptor 3): implicated via orthology, IEA based on Npr3 (Mmu)
- PDGFD (platelet derived growth factor D): implicated, IMP PMID:22158043
- PON1 (paraoxonase 1): marker, IEP PMID:25322877
